Organism: Homo sapiens
Source: DSigDB
Evidence: ChEMBL activity

Targets (1):
- KDM4A (lysine demethylase 4A): Potency 89125.1 nM

Compound: roxarsone
